Organism: Candida dubliniensis CD36
Source: Gene Ontology annotations
Aspect: biological process
Evidence codes: IEA electronic annotation

Genes annotated directly (3):
- ASK1 (Ask1p): acts upstream of or within, IEA
- HSK3 (Hsk3p): acts upstream of or within, IEA
- SPC34 (Spc34p): acts upstream of or within, IEA

Further genes annotated to more specific terms (10):
BRN1, BUB1, CD36_10560, CD36_27700, CDC5, HHT2, HHT21, IPL1, NUF2, PDS5

GO term: attachment of spindle microtubules to kinetochore
The process in which spindle microtubules become physically associated with the proteins making up the kinetochore complex.
Identifier: GO:0008608
Synonyms: attachment of spindle microtubules to chromosome; kinetochore-microtubule attachment; microtubule anchoring at kinetochore; spindle chromosome attachment; spindle kinetochore attachment
Parent terms: is a cell cycle process; part of metaphase chromosome alignment
Child terms with annotated genes: sister chromatid biorientation (4); attachment of mitotic spindle microtubules to kinetochore (8); attachment of meiotic spindle microtubules to kinetochore (4)
